Relations of Homo sapiens CPA4 in curated interaction databases, through Pathway Commons

CPA4 interacts with ADH1C (BioGRID) [PMID 33961781]; AIRE (IntAct/BioGRID) [PMID 28514442, 33961781]; APTX (BioGRID) [PMID 33961781]; ASCC1 (IntAct/BioGRID) [PMID 26186194, 28514442, 33961781]; ATP6AP2 (BioGRID) [PMID 33961781]; B3GALNT1 (IntAct/BioGRID) [PMID 28514442, 33961781]; BEX5 (BioGRID) [PMID 33961781]; C1orf35 (BioGRID) [PMID 33961781]; CCDC51 (IntAct/BioGRID) [PMID 26186194, 28514442, 33961781]; CCNC (BioGRID) [PMID 33961781]; CCR1 (BioGRID) [PMID 33961781]; CD22 (IntAct/BioGRID) [PMID 28514442]; CDK15 (IntAct/BioGRID) [PMID 28514442, 33961781]; CFAP298 (IntAct/BioGRID) [PMID 26186194, 28514442, 33961781]; CPA1 (IntAct) [PMID 23746805]; CPA2 (BioGRID) [PMID 33961781]; CTNNA1 (BioGRID) [PMID 35831314]; CYLD (BioGRID) [PMID 27591049]; E2F6 (BioGRID) [PMID 33961781]; EBF2 (BioGRID) [PMID 33961781]; ENDOG (BioGRID) [PMID 26186194, 33961781]; ERCC3 (BioGRID) [PMID 33961781]; FTH1 (IntAct/BioGRID) [PMID 28514442, 33961781]; GABPA (BioGRID) [PMID 33961781]; GALNT9 (BioGRID) [PMID 33961781].
CPA4 interacts with GMCL1 (IntAct/BioGRID) [PMID 26186194, 28514442, 33961781]; GOT1 (BioGRID) [PMID 33961781]; GPR18 (BioGRID) [PMID 26186194, 33961781]; GSKIP (BioGRID) [PMID 33961781]; HTRA2 (BioGRID) [PMID 35831314]; IFNA4 (BioGRID) [PMID 33961781]; KIR3DS1 (BioGRID) [PMID 33961781]; KLHL11 (BioGRID) [PMID 33961781]; LXN (BIND/BioGRID) [PMID 15738388]; MBNL1 (BioGRID) [PMID 33961781]; MOGAT3 (BioGRID) [PMID 33961781]; MYC (BioGRID) [PMID 29467282]; MYCBPAP (BioGRID) [PMID 33961781]; NDUFS5 (BioGRID) [PMID 33961781]; NHLRC2 (BioGRID) [PMID 31594818]; NPPA (IntAct/BioGRID) [PMID 28514442, 33961781]; OR2A4 (BioGRID) [PMID 33961781]; OVOL2 (BioGRID) [PMID 33961781]; PCP4 (BioGRID) [PMID 33961781]; PDPK1 (IntAct/BioGRID) [PMID 26186194, 28514442, 33961781]; PHF8 (BioGRID) [PMID 33961781]; PIGT (BioGRID) [PMID 33961781]; PLK2 (IntAct/BioGRID) [PMID 26186194, 28514442, 33961781]; POC5 (IntAct/BioGRID) [PMID 28514442]; POLR2L (BioGRID) [PMID 33961781].
CPA4 interacts with PPP2R2B (BioGRID) [PMID 33961781]; PRG2 (BioGRID) [PMID 33961781]; PRSS16 (BioGRID) [PMID 33961781]; PTDSS1 (BioGRID) [PMID 33961781]; RAB9B (IntAct/BioGRID) [PMID 26186194, 28514442, 33961781]; RHBDD1 (BioGRID) [PMID 33961781]; RIPPLY3 (BioGRID) [PMID 33961781]; RNF8 (BioGRID) [PMID 35831895]; RPS19BP1 (BioGRID) [PMID 33961781]; SARAF (BioGRID) [PMID 33961781]; SELENOF (BioGRID) [PMID 33961781]; SH2D3A (BioGRID) [PMID 33961781]; SLC25A6 (BioGRID) [PMID 33961781]; SLCO6A1 (IntAct/BioGRID) [PMID 28514442, 33961781]; SMAD9 (BioGRID) [PMID 33961781]; ST6GALNAC6 (BioGRID) [PMID 33961781]; ST7 (BioGRID) [PMID 33961781]; STX17 (BioGRID) [PMID 33961781]; TBC1D22B (IntAct/BioGRID) [PMID 28514442, 33961781]; TCTN3 (IntAct/BioGRID) [PMID 26186194, 28514442]; TEFM (BioGRID) [PMID 33961781]; TMEM106B (BioGRID) [PMID 33545068]; TRIM25 (BioGRID) [PMID 29117863]; TRIM67 (BioGRID) [PMID 36215168]; TSPAN6 (BioGRID) [PMID 33961781].
CPA4 interacts with UBAC2 (IntAct/BioGRID) [PMID 26186194, 28514442]; ZIC1 (IntAct/BioGRID) [PMID 28514442, 33961781]; ZRANB1 (BioGRID) [PMID 35944360]; ZSCAN12 (IntAct/BioGRID) [PMID 28514442, 33961781].